Organism: Drosophila melanogaster
Source: Alliance of Genome Resources curated wild-type expression

Genes expressed here (1):
- Pdf (Pigment-dispersing factor): (pupal stage, immunohistochemistry) PMID:9087517

Structure: pupal Pdf neuron close to calyx
Neuron of the pupa that is located dorsoanterior to the calyx of the mushroom body and that expresses Pdf (FBgn0023178).
Identifier: FBbt:00100175
Parent terms: is a neurosecretory cell of brain; is a pupal Pdf neuron
